Organism: Pseudomonas aeruginosa PAO1
Source: Gene Ontology annotations
Aspect: biological process
Evidence codes: IBA biological aspect of ancestor; IDA direct assay; IEA electronic annotation

Genes annotated directly (3):
- PA5184 (chorismate mutase): involved in, IBA
- pchA (salicylate biosynthesis isochorismate synthase): involved in, IDA PMID:7500944; IEA
- pchB (isochorismate-pyruvate lyase): involved in, IDA PMID:7500944; IEA; IBA

GO term: salicylic acid biosynthetic process
The chemical reactions and pathways resulting in the formation of salicylic acid (2-hydroxybenzoic acid), a derivative of benzoic acid.
Identifier: GO:0009697
Synonyms: salicylate biosynthetic process; salicylic acid anabolism; salicylic acid biosynthesis; salicylic acid formation; salicylic acid synthesis
Parent terms: is a salicylic acid metabolic process; is a phenol-containing compound biosynthetic process; is a monocarboxylic acid biosynthetic process
